# box H/ACA snoRNP complex

Organism: Candida tropicalis MYA-3404
Source: Gene Ontology annotations
Aspect: cellular component
Evidence codes: IEA electronic annotation

A box H/ACA small nucleolar ribonucleoprotein complex located in the nucleolus that catalyzes pseudouridylation of ribosomal RNA residues. The complex is composed of four different core proteins that assemble onto a H/ACA guide RNA scaffold that identifies specific uridines in rRNA for modification during ribosome synthesis.

Genes annotated directly (1):
- GAR1 (H/ACA snoRNP pseudouridylase subunit): part of, IEA

Identifier: GO:0031429
Synonyms: box H/ACA small nucleolar ribonucleoprotein complex; box H/ACA snoRNP pseudouridylase complex
Parent terms: is a box H/ACA RNP complex; is a nuclear protein-containing complex; is a catalytic complex; part of nucleolus
